# ZNF274 human tf ARCHS4 coexpression

Organism: Homo sapiens
Source: Enrichr library ARCHS4 TFs Coexp
Set type: genes whose expression correlates most with the named gene across public RNA-seq samples
Resource: http://amp.pharm.mssm.edu/archs4

Genes (299):
RINL, AC009060.2, ZNF529, SCIMP, RP11-462B18.1, IZUMO2, CFLAR, DOCK8, POLH, AHR, ZNF101, POLM, FAHD2B, ZNF790, TRIM52, ZNF708, ZNF776, SIGLEC10, BACH2, NKIRAS2, CTD-2349P21.1, GFOD2, AP000568.2, ANKRD13D, MED17,
ERCC5, ZNF614, GTF2IRD1, DNHD1, TARM1, KDM3A, FAM53C, EZH1, WDR20, CORO7, ZNF419, RNF5, TYRO3P, C1orf167, MORN1, CLK3, RD3, NIBAN3, KAT6A, ZNF665, KLHL15, NCKAP1L, TRIM73, CCDC142, RBM39,
RRN3P1, RND3, GPCPD1, EPC1, WASH5P, ALKAL2, ZNF875, CEBPG, KLHL9, CPNE1, RP11-564A8.8, BTN3A1, ZNF140, PRR3, SREK1, ELMOD3, POLR2J3, CPEB4, RGPD1, RP1-34B20.4, RP11-38C17.1, USP29, CENPBD1P, ARHGAP25, LMNTD1,
TAF7, C2orf92, RP11-169L17.3, HBEGF, ZNF764, PTP4A1, ZNF99, RP5-1000K24.2, ZNF606, SLC26A8, STPG1, ADPRH, PRDM2, PELI1, GAS2L3, ENTPD4, MBD1, RP11-1084J3.1, MAU2, TRIM38, ADPRS, ZBTB6, TEPSIN, POLR1HASP, CRLF3,
ATP1A4, ZBTB21, PRAM1, ZNF711, CHRNA7, RPSAP23, SAMTOR, PLEKHM1P1, KRT42P, WDR73, TRIM69, USP15, IFRD1, P2RY8, ZNF184, TMC8, P2RX5-TAX1BP3, L3MBTL1, ALPK1, RP11-335G20.7, LA16C-431H6.6, FNBP4, MIDEAS, PRICKLE3, DIP2A,
ABHD14B, RANBP6, ZNF586, IL12RB1, C19orf25, ZNF687, WHR1, CLK4, MORC3, XKR9, ZNF763, ANKLE1, USP8P1, ITSN2, ZNF613, PARP6, EIF1, APBA3, IZUMO1, KLF8, ZBTB48, RPS7P4, MICD, RRP7BP, NCBP3,
PPP5D1P, FBXO48, ILKAP, IL4R, PGM5P2, ZNF772, AKAP17A, SESN2, RP2, GTF2IP5, RILPL2, ZNF646, CNOT4, RP13-93L13.1, ZNF433, EIF2AK3, SMIM29, GTF2IP7, CD37, APC, RP11-631M21.7, LMBR1L, LYG1, C11orf21, FGF22,
EIF5, TMEM116, BRD2, RP11-124L9.1, OR52H2P, TTC32, CTD-2651B20.2, HERPUD2, RCSD1, CD160, ENPP7P11, GSX1, DPF2, MARCHF7, PRKAB1, C2orf66, IP6K2, ASMT, PIK3IP1, RP11-252A24.2, ZNF530, RABGEF1, ORAI2, CYLD, XRN1,
RP11-408P14.1, MTF1, ZSCAN16, C17orf100, ZNF891, SDHAP1, CSPG4P12, ACAP1, ZNF841, SLC3A2, RBM33, EDRF1, AP000347.2, MAP2K5, DEDD2, RPL30P12, ZNF440, BRI3BPP1, MATN1, ZNF230, PPP1R15A, ZNF548, WASH6P, TAGAP, ZNF773,
TRIM11, ARRDC3, HAUS2, FCRL2, SPEN, ZNF136, RPL30P14, ADAM28, ZNF850, PAPLN, SWT1, NOTO, NDUFB1P2, CEACAM19, LRRC74BNL, ATAD2B, CARINH, CC2D1B, RAB8B, CXCR4, PDHX, TRIM56, C5AR2, KDM4B, SRSF5,
AC004951.5, CEP89, RAF1, ZCCHC8, RLF, OR2T33, KMT2E, TMUB2, TSSC4, BEAN1, PCED1B, INA, GMIP, FLT3LG, ZNF347, ZNF432, PARVG, CCDC154, WASH2P, ZNF224, ZC3H12D, FCMR, SDHAP2, NECTIN4-AS1, BTG1,
STAG3L5P, APBB3, FGD3, DNAH17, KRTCAP2, FNIP1, PARP15, DAGLB, NCAPH2, RP11-77O7.1, ZNF134, CHD2, SETDB2, PJA1, CASP8, ZNF793, VPS37B, CTD-2666L21.1, TIRAP, ASCL1, SREK1IP1, PARG, DLX1, PDZRN4
